Relations of Homo sapiens KCNK9 in MSigDB transcription factor motif sets, through Pathway Commons

KCNK9 has its expression controlled by ALX4; HSF2; PAX2; PITX2.